# MAPK6

Organism: Homo sapiens
Source: Harmonizome dataset Pathway Commons Protein-Protein Interactions
Set type: interacting protein
Association: protein-protein associations from low-throughput or high-throughput protein-protein interaction data
Measurement: association by data aggregation

mitogen-activated protein kinase 6. The protein encoded by this gene is a member of the Ser/Thr protein kinase family, and is most closely related to mitogen-activated protein kinases (MAP kinases). MAP kinases also known as extracellular signal-regulated kinases (ERKs), are activated through protein phosphorylation cascades and act as integration points for multiple biochemical signals. This kinase is localized in the nucleus, and has been reported to be activated in fibroblasts upon treatment with serum or phorbol esters. [provided by RefSeq, Jul 2008] (NCBI Entrez Gene Database, 5597)

Genes (404):
A2M, AAK1, ABL2, ACOX3, ACTB, ACTG1, ACTN4, ACTR1B, ACVR1, ACVR1B, ACVR2B, ADAM28, ADCK1, ADK, AFF4, ALDOA, ALPK3, AMBRA1, AMPH, ANAPC5, ANAPC7, ANK3, ANP32A, ANXA2, AP2A1,
AP2B1, AP2M1, APBA2, APOA1, ARAF, ARHGDIA, ARPC3, ATAD3B, ATF2, ATG9A, ATP5F1A, ATP5F1B, ATP5F1C, ATP5PF, AURKA, AURKB, AZI2, BAG6, BARX1, BBS10, BMP2K, BMPR1A, BRAF, BRD3, BTK,
C2CD5, CA1, CA12, CAD, CALR, CAMK2B, CAMK2D, CAMK2G, CAMKK2, CASP6, CBFB, CCND3, CCNH, CCT3, CDH13, CDK1, CDK12, CDK2, CDK5, CDK7, CDK9, CERS1, CFAP298, CFL1, CHRNA7,
CLK1, CNTN1, CNTRL, COPS6, COQ8A, CRELD2, CSE1L, CSK, CSNK1A1, CSNK1D, CSNK1E, CSNK1G3, CSNK2A1, CSNK2A2, CSNK2B, CUL2, CUL5, CYRIB, CYTH2, DBN1, DCAF11, DCK, DCTN2, DCTPP1, DDOST,
DDR1, DGKZ, DKC1, DNAJB2, DNAJC28, DOK1, DOK2, DPPA4, DST, DYNC2I2, DYRK1A, EDF1, EEF1A2, EEF1D, EGLN3, EHF, EIF1, EIF2AK1, EIF2AK4, EIF2S3, EIF3C, EIF3J, EIF4A1, ELAVL1, ELF1,
ELF2, ELF3, ELF4, ELF5, ELK1, ELK3, ELK4, ELOB, ELOC, ELOF1, EMD, EPHB1, EPHB2, EPHB4, ERF, ERG, ETS1, ETV3, FBXL16, FER, FEV, FGFR1, FLI1, FOXO3, FRYL,
FXYD3, FYN, G3BP1, GABPA, GAK, GALNT7, GAPVD1, GATA1, GFPT1, GLRX3, GORASP1, GPS2, GPX1, GRAMD1A, GSK3A, GSK3B, HACL1, HAUS2, HCK, HDAC11, HDAC3, HERC2, HIP1, HIPK1, HNRNPA0,
HNRNPD, HNRNPH3, HRNR, HSP90AB1, HSP90B1, HSPD1, IDH3B, INPPL1, INS, ITGB3BP, ITSN1, JAK1, JAK2, JUN, JUNB, KDSR, KIT, KLC1, KNSTRN, LIMK1, LIMK2, LPXN, LSM14A, LYN, MAGED1,
MAP2K1, MAP2K2, MAP2K3, MAP2K4, MAP3K11, MAP3K12, MAP3K2, MAP3K3, MAP3K4, MAP3K7, MAP4K2, MAP4K5, MAPK1, MAPK14, MAPK3, MAPK9, MAPKAPK2, MAPKAPK5, MARK2, MARK3, MARK4, MASP1, MBIP, MBOAT7, MCM3,
MDK, MELK, METTL17, METTL2A, MGAT1, MIPEP, MKNK1, MKNK2, MLLT1, MNAT1, MOK, MON1A, MTG2, MYBL2, MYC, MYCBP, MYOZ3, MZB1, NAT9, NAXE, NCK2, NCOA3, NCOR1, NDUFS6, NECTIN2,
NEK11, NEK9, NELFB, NEURL4, NLK, NOL4, NQO2, NRXN2, NTRK1, NUDT5, OSTF1, PAK2, PAK4, PDCD6IP, PDE4A, PDHA1, PDLIM1, PDPK1, PHACTR3, PHC2, PHGDH, PIH1D1, PIP4K2C, PKMYT1, PKN1,
PKN3, PLEKHM1, PLK1, PLK4, PLSCR1, PPBP, PPP1R7, PPP2R1A, PRKAA1, PRKAB1, PRKAB2, PRKAR1A, PRKCA, PRKCB, PRKCD, PRKCQ, PRKD2, PRKDC, PRPF38A, PSAT1, PSIP1, PSMA7, PTK2, PTK2B, PTPMT1,
PTPN18, RAB2A, RAB31, RACK1, RANBP9, RAP1GAP, RARA, RBL1, RGS19, RIPK2, RNF7, RPL10, RPS6KA1, RPS6KA2, RPS6KA3, RPS6KA4, RPS6KA5, RPS6KA6, RPS6KB1, RPS6KB2, RPS6KC1, RRP7A, SACK1A, SEC16A, SEPTIN3,
SEPTIN5, SERPINA4, SHC1, SIK2, SIK3, SLC20A1, SLC41A3, SLK, SMAD6, SMS, SNAPC4, SNW1, SOCS3, SPDEF, SPEG, SPG7, SPI1, SPIB, SPIC, SPRR2D, SPTAN1, SRC, SRRM2, SRSF5, SSB,
STAT1, STAT2, STAT3, STAT4, STAT5A, STAT5B, STAT6, STK16, STX7, SUSD4, SYK, TANK, TAOK1, TAOK3, TBK1, TBKBP1, TBL1XR1, TDP2, TEC, TESK2, TGFBR1, THAP4, TMEM94, TMX1, TNFRSF14,
TNIK, TNK1, TNK2, TPI1, TTK, TTN, TUBA1A, TUBA1B, TYK2, UBA52, UBC, UBE2L3, UBE3A, ULK3, URB1, VPS26C, WDR26, WEE1, WFS1, WWC1, XPO1, YES1, ZNF133, ZNF205, ZNF331,
ZNF579, ZNF600, ZNF671, ZNF775

Link: http://www.ncbi.nlm.nih.gov/gene/5597
